# C-terminal protein lipidation

Organism: Homo sapiens
Source: Gene Ontology annotations
Aspect: biological process
Evidence codes: IDA direct assay; TAS traceable author statement

The covalent attachment of a lipid group to the carboxy-terminus of a protein.

Genes annotated directly (2):
- GPLD1 (glycosylphosphatidylinositol specific phospholipase D1): involved in, TAS
- ATG16L1 (autophagy related 16 like 1): involved in, IDA PMID:33586810

Further genes annotated to more specific terms (2):
ATG7, IRGM

Identifier: GO:0006501
Parent terms: is a protein lipidation; is a C-terminal protein amino acid modification
Child terms with annotated genes: protein lipidation involved in autophagosome assembly (2)
